Organism: Homo sapiens
Source: MSigDB 2026.2.Hs, BioCarta pathways

Members (6):
- IFNG (interferon gamma)
- IFNGR1 (interferon gamma receptor 1)
- IFNGR2 (interferon gamma receptor 2)
- JAK1 (Janus kinase 1)
- JAK2 (Janus kinase 2)
- STAT1 (signal transducer and activator of transcription 1)

Gene list: BIOCARTA_IFNG_PATHWAY
IFN gamma signaling pathway
